# TG(15:0/18:4(6Z,9Z,12Z,15Z)/18:0)

Organism: Homo sapiens
Source: Harmonizome dataset HMDB Metabolites of Enzymes
Set type: metabolite
Association: protein-metabolite associations by manual literature curation
Measurement: association by literature curation

Genes (34):
- APOA1 (apolipoprotein A1)
- APOA4 (apolipoprotein A4)
- APOA5 (apolipoprotein A5)
- APOB (apolipoprotein B)
- APOC3 (apolipoprotein C3)
- APOE (apolipoprotein E)
- CD36 (CD36 molecule (CD36 blood group))
- CEL (carboxyl ester lipase)
- CES1 (carboxylesterase 1)
- CETP (cholesteryl ester transfer protein)
- CPT1A (carnitine palmitoyltransferase 1A)
- CPT1B (carnitine palmitoyltransferase 1B)
- CPT2 (carnitine palmitoyltransferase 2)
- DGAT1 (diacylglycerol O-acyltransferase 1)
- DGAT2 (diacylglycerol O-acyltransferase 2)
- LIPA (lipase A, lysosomal acid type)
- LIPC (lipase C, hepatic type)
- LIPE (lipase E, hormone sensitive type)
- LIPF (lipase F, gastric type)
- LIPG (lipase G, endothelial type)
- LPL (lipoprotein lipase)
- MGLL (monoglyceride lipase)
- MOGAT1 (monoacylglycerol O-acyltransferase 1)
- MOGAT2 (monoacylglycerol O-acyltransferase 2)
- MOGAT3 (monoacylglycerol O-acyltransferase 3)
- MTTP (microsomal triglyceride transfer protein)
- P4HB (prolyl 4-hydroxylase subunit beta)
- PLB1 (phospholipase B1)
- PNLIP (pancreatic lipase)
- PNLIPRP1 (pancreatic lipase related protein 1)
- PNLIPRP2 (pancreatic lipase related protein 2 (gene/pseudogene))
- PNPLA3 (patatin like domain 3, 1-acylglycerol-3-phosphate O-acyltransferase)
- PNPLA4 (patatin like domain 4, phospholipase and triacylglycerol lipase)
- SLC27A1 (solute carrier family 27 member 1)

Link: http://www.hmdb.ca/metabolites/HMDB43658
